GO term: pyrimidine ribonucleoside monophosphate metabolic process
Species: Xenopus laevis
Database: Gene Ontology annotations
Description: The chemical reactions and pathways involving pyrimidine ribonucleoside monophosphate, a compound consisting of a pyrimidine base linked to a ribose sugar esterified with phosphate on the sugar.
Identifier: GO:0009173
Synonyms: pyrimidine ribonucleoside monophosphate metabolism
Parent terms: is a pyrimidine nucleoside monophosphate metabolic process
Child terms with annotated genes: pyrimidine ribonucleoside monophosphate biosynthetic process (11); UMP metabolic process (11)
Aspect: biological process
Evidence codes: IEA electronic annotation

Genes annotated directly (2):
- cda.S (cytidine deaminase S homeolog): acts upstream of or within, IEA
- cda.L (cytidine deaminase L homeolog): acts upstream of or within, IEA

Further genes annotated to more specific terms (11):
uck2.L umps.L uckl1.L uck2.S upp1.L upp2.L dhodh.L uck1.S upp2.S cad.L uckl1b.S
